# pyrimidine nucleotide transmembrane transporter activity

Organism: Bos taurus
Source: Gene Ontology annotations
Aspect: molecular function
Evidence codes: IBA biological aspect of ancestor; IEA electronic annotation; ISS sequence or structural similarity

Enables the transfer of a pyrimidine nucleotide, any compound consisting of a pyrimidine nucleoside esterified with (ortho)phosphate, from one side of a membrane to the other.

Genes annotated directly (2):
- SLC25A33 (solute carrier family 25 member 33): enables, IEA; ISS; IBA
- SLC25A36 (solute carrier family 25 member 36): enables, IEA; IBA

Identifier: GO:0015218
Parent terms: is a nucleotide transmembrane transporter activity
